microRNA set: recognition of apoptotic cell (GO:0043654)
Species: Rattus norvegicus
Database: miEAA, GO Annotations indirect mature

microRNAs (3):
rno-miR-125a-3p, rno-miR-125a-5p, rno-miR-455-5p
